Organism: Mus musculus
Source: Alliance of Genome Resources curated wild-type expression
Aspect: anatomical structure

Genes expressed here (7):
- Acta2 (actin alpha 2, smooth muscle, aorta): (TS28, immunohistochemistry) PMID:25968320
- Dnmt1 (DNA methyltransferase 1): (TS28, RNA in situ)
- Wif1 (Wnt inhibitory factor 1): (TS28, RNA in situ)
- Lef1 (lymphoid enhancer binding factor 1): (TS28, RNA in situ)
- Lrp5 (low density lipoprotein receptor-related protein 5): (TS28, RNA in situ)
- Kdm1a (lysine (K)-specific demethylase 1A): (TS28, RNA in situ)
- Wnt9a (WNT family member 9A): (TS28, RNA in situ)

Structure: smooth muscle layer of prostatic urethra
The smooth muscle layer of prostatic urethra (TS:28-28) is the smooth muscle layer towards the outside of the prostatic urethra. Part of the prostatic urethra, part of the urethra of male. Marked by proteins expressed by smooth muscle cells, such as smooth muscle alpha actin (Acta2).
Identifier: EMAPA:32278
Parent terms: is a smooth muscle tissue; is a smooth muscle of urethra; part of muscle layer of prostatic urethra
